lncRNA-6195 (long independently transcribed non-coding RNA 3160)
Homo sapiens, LncTarD

Negatively regulated targets (1):
- ENO1 (enolase 1): Hepatocellular carcinoma, interact with protein, cancer progression(-); PMID 30518748
